GO0006907 pinocytosis
Homo sapiens, miEAA, miRWalk GO mature

microRNAs (12):
hsa-let-7b-5p, hsa-miR-10a-5p, hsa-miR-15b-5p, hsa-miR-16-5p, hsa-miR-26b-5p, hsa-miR-29a-3p, hsa-miR-29c-3p, hsa-miR-320a-3p, hsa-miR-335-5p, hsa-miR-339-5p, hsa-miR-652-3p, hsa-miR-98-5p
